ARID1A (AT-rich interaction domain 1A) (part 2 of 3)
Homo sapiens, TFLink, small- and large-scale evidence

Targets, continued:
GPX1, GPX4, GRAMD1C, GRAMD2B, GRB2, GRB7, GREB1, GREB1L, GRHL1, GRHL2, GRHPR, GRINA, GRIPAP1, GRK4, GRK5, GRPEL1, GRPEL2, GRSF1, GSAP, GSDMB, GSE1, GSK3A, GSK3B, GSKIP, GSN,
GSPT1, GSR, GSTA4, GSTCD, GSTZ1, GSX1, GTF2A1, GTF2A2, GTF2B, GTF2E1, GTF2E2, GTF2F1, GTF2F2, GTF2H1, GTF2H3, GTF2H5, GTF2I, GTF2IRD1, GTF3A, GTF3C1, GTF3C2, GTF3C3, GTF3C5, GTF3C6, GTPBP1,
GTPBP2, GTPBP3, GTPBP4, GTPBP8, GUCD1, GUK1, GVQW3, GXYLT1, GYG1, GYG2, GYS1, GZF1, H1-0, H1-10, H1-2, H1-4, H2AC11, H2AC20, H2AC21, H2AC4, H2AC6, H2AC7, H2AX, H2AZ1, H2AZ2,
H2BC15, H2BC17, H2BC21, H2BC3, H2BC4, H2BC5, H3-3A, H3C1, H4C1, H6PD, HAAO, HABP4, HACD1, HACD2, HACL1, HACL2, HADHA, HADHB, HAGH, HAPSTR1, HARS2, HASPIN, HAT1, HAUS2, HAUS3,
HAUS4, HAUS5, HAUS6, HAUS8, HAX1, HBEGF, HBP1, HBS1L, HCAR3, HCFC1, HCFC1R1, HCFC2, HCST, HDAC1, HDAC10, HDAC11, HDAC3, HDAC4, HDAC5, HDAC6, HDAC7, HDDC3, HDGF, HDGFL2, HDHD2,
HDHD3, HDIP1, HDLBP, HEATR3, HEATR5A, HEATR5B, HEATR6, HEBP1, HEBP2, HECTD1, HECTD2, HECTD3, HECTD4, HECW1, HEG1, HELZ, HELZ2, HEMK1, HEMK2, HERC1, HERC3, HERC4, HERC5, HERPUD1, HES1,
HES4, HES6, HES7, HESX1, HEXB, HEXD, HEXIM1, HEXIM2, HEY1, HFE, HGH1, HGS, HGSNAT, HHAT, HHEX, HHIP, HIBADH, HIBCH, HIC1, HIF1A, HIF1AN, HIGD1A, HIGD2A, HIKESHI, HILPDA,
HINFP, HINT1, HINT2, HINT3, HIP1, HIPK1, HIPK2, HIPK3, HIRA, HIRIP3, HIVEP1, HJURP, HJV, HK1, HK2, HLCS, HLF, HLTF, HM13, HMBOX1, HMCES, HMCN1, HMG20A, HMG20B, HMGA1,
HMGA2, HMGB1, HMGB2, HMGCL, HMGCR, HMGCS1, HMGN1, HMGN2, HMGN4, HMMR, HNF1A, HNF4G, HNMT, HNRNPA0, HNRNPA1, HNRNPA2B1, HNRNPA3, HNRNPAB, HNRNPC, HNRNPD, HNRNPDL, HNRNPF, HNRNPH1, HNRNPH2, HNRNPH3,
HNRNPK, HNRNPL, HNRNPLL, HNRNPM, HNRNPR, HNRNPU, HNRNPUL1, HNRNPUL2, HNRNPUL2-BSCL2, HOGA1, HOMER1, HOMER2, HOMEZ, HOOK1, HOOK2, HOOK3, HOXA10, HOXA3, HOXA4, HOXA6, HOXA7, HOXB2, HOXB3, HOXB8, HOXC4,
HOXD1, HP, HP1BP3, HPCAL1, HPN, HPRT1, HPS1, HPS4, HPS5, HPS6, HRC, HS1BP3, HS2ST1, HS3ST3B1, HS6ST1, HSBP1L1, HSCB, HSD11B1L, HSD11B2, HSD17B11, HSD17B4, HSD3B7, HSDL1, HSDL2, HSF1,
HSF2, HSF4, HSP90AA1, HSP90AB1, HSP90B1, HSPA14, HSPA1A, HSPA1B, HSPA4, HSPA5, HSPA6, HSPA8, HSPA9, HSPB1, HSPB6, HSPB9, HSPBAP1, HSPBP1, HSPE1, HSPE1-MOB4, HSPH1, HTD2, HTR7, HTRA2, HTT,
HUNK, HUS1, HYAL2, HYAL3, HYCC2, HYKK, HYOU1, IARS1, IARS2, IBA57, IBTK, ICAM1, ICAM4, ICE1, ICE2, ICMT, ID1, ID2, ID3, IDE, IDH1, IDH2, IDH3A, IDH3B, IDI1,
IDNK, IDO1, IDUA, IER2, IER3IP1, IER5, IER5L, IFI44L, IFIH1, IFITM2, IFNAR1, IFNGR1, IFNGR2, IFT122, IFT140, IFT172, IFT20, IFT25, IFT38, IFT43, IFT46, IFT52, IFT56, IFT57, IFT70A,
IFT70B, IFT74, IFT80, IFT88, IFTAP, IGDCC3, IGF1R, IGF2BP1, IGF2BP2, IGF2BP3, IGF2R, IGFALS, IGFBP1, IGFBP3, IGFBP4, IGH, IGHMBP2, IGSF9, IKBIP, IKZF4, IKZF5, IL10RB, IL17RB, IL17RC, IL17RE,
IL18R1, IL1R1, IL1R2, IL1RAP, IL22RA2, IL23A, IL32, IL40, IL4I1, IL5, IL6R, IL6ST, ILF2, ILF3, ILK, ILKAP, ILRUN, IMMP1L, IMMP2L, IMMT, IMPA2, IMPACT, IMPDH2, INAFM1, INAVA,
INCA1, INF2, ING1, ING2, ING3, ING4, ING5, INHA, INKA2, INO80, INO80B, INO80B-WBP1, INO80C, INO80D, INO80E, INPP4A, INPP5A, INPP5D, INPP5F, INPP5K, INPPL1, INSIG2, INSM2, INSR, INTS1,
INTS10, INTS11, INTS12, INTS13, INTS14, INTS15, INTS2, INTS4, INTS5, INTS6, INTS7, INTS8, INTS9, INTU, INVS, IP6K1, IPCEF1, IPMK, IPO11, IPO13, IPO4, IPO8, IPO9, IPPK, IQCB1,
IQCC, IQCE, IQCH, IQCJ, IQCJ-SCHIP1, IQCN, IQGAP2, IQSEC1, IQUB, IRF2, IRF2BP1, IRF2BP2, IRF2BPL, IRF3, IRF9, IRGQ, IRS1, IRX3, ISCA1, ISCA2, ISCU, ISG15, ISG20L2, ISL2, ISM2,
ISOC1, ISOC2, IST1, ISX, ISY1, ISYNA1, ITCH, ITFG2, ITGA10, ITGA2, ITGA3, ITGA6, ITGA7, ITGAE, ITGAV, ITGB1, ITGB1BP1, ITGB3BP, ITGB4, ITGB5, ITIH2, ITK, ITM2B, ITM2C, ITPK1,
ITPKA, ITPKC, ITPR1, ITPR2, ITPRID2, ITPRIP, ITPRIPL2, ITSN1, ITSN2, IVD, IVNS1ABP, IWS1, IZUMO4, JADE1, JAG1, JAK1, JAK3, JARID2, JAZF1, JDP2, JKAMP, JMJD1C, JMJD4, JMJD6, JMJD7,
JMY, JOSD1, JPT1, JPT2, JRKL, JSRP1, JTB, JUN, JUNB, JUND, JUP, KANK1, KANK2, KANK3, KANSL1, KANSL1L, KANSL2, KANSL3, KARS1, KAT14, KAT2A, KAT2B, KAT5, KAT6A, KAT6B,
KAT7, KATNA1, KATNAL1, KATNB1, KATNBL1, KATNIP, KAZALD1, KBTBD3, KBTBD4, KBTBD8, KCMF1, KCNA2, KCNAB1, KCNAB2, KCNAB3, KCNC1, KCND2, KCNG3, KCNH3, KCNIP2, KCNJ16, KCNJ18, KCNJ3, KCNJ5-AS1, KCNK1,
KCNK3, KCNU1, KCTD10, KCTD11, KCTD13, KCTD14, KCTD15, KCTD16, KCTD19, KCTD20, KCTD21, KCTD3, KCTD5, KCTD6, KCTD7, KCTD9, KDELR1, KDELR2, KDELR3, KDM1A, KDM1B, KDM2A, KDM3A, KDM3B, KDM4A,
KDM4B, KDM4C, KDM5A, KDM5C, KDM6A, KDM6B, KDM7A, KDM8, KDSR, KEAP1, KGD4, KHDC4, KHDRBS1, KHDRBS3, KHK, KHNYN, KHSRP, KIAA0319, KIAA0319L, KIAA0513, KIAA0586, KIAA0930, KIAA1143, KIAA1191, KIAA1217,
KIAA1328, KIAA1586, KIAA1671, KIAA2013, KICS2, KIDINS220, KIF11, KIF13A, KIF13B, KIF15, KIF16B, KIF18A, KIF18B, KIF1B, KIF1C, KIF20A, KIF20B, KIF21A, KIF22, KIF27, KIF2A, KIF2C, KIF3A, KIF3B, KIF4A,
KIF5B, KIF7, KIF9, KIFC1, KIFC2, KIFC3, KIN, KISS1R, KITLG, KIZ, KLF10, KLF11, KLF16, KLF3, KLF5, KLF6, KLF7, KLHDC1, KLHDC10, KLHDC2, KLHDC3, KLHDC4, KLHDC8B, KLHL11, KLHL17,
KLHL18, KLHL2, KLHL20, KLHL21, KLHL22, KLHL23, KLHL24, KLHL25, KLHL26, KLHL27, KLHL36, KLHL42, KLHL5, KLHL9, KLK2, KLLN, KLRG1, KLRK1, KMT2A, KMT2B, KMT2C, KMT2D, KMT2E, KMT5A, KMT5B,
KMT5C, KNL1, KNOP1, KNSTRN, KNTC1, KPNA1, KPNA2, KPNA3, KPNA4, KPNA5, KPNB1, KPTN, KRABD2, KRABD3, KRAS, KRCC1, KREMEN1, KRI1, KRIT1, KRR1, KRT10-AS1, KRT13, KRT2, KRT7, KRT8,
KRTAP20-4, KRTAP3-3, KRTAP9-6, KRTCAP2, KSR1, KXD1, KYAT1, KYAT3, L2HGDH, L3HYPDH, L3MBTL1, L3MBTL2, L3MBTL4, LACC1, LACTB, LACTB2, LAD1, LAMA1, LAMA5, LAMB1, LAMB2, LAMC1, LAMP1, LAMTOR1, LAMTOR2,
LAMTOR3, LAMTOR4, LAMTOR5, LANCL2, LAP3, LAPTM4A, LARP1, LARP1B, LARP4, LARP4B, LARP6, LASP1, LAT2, LATS1, LATS2, LBHD1, LBR, LBX2, LCA5, LCA5L, LCAT, LCMT2, LCN12, LCOR, LCORL,
LDAH, LDB1, LDB2, LDHA, LDHD, LDLR, LDOC1, LEKR1, LEMD2, LEMD3, LEO1, LEPR, LEPROT, LEPROTL1, LETM1, LETM2, LETMD1, LFNG, LGALS3BP, LGALSL, LGI2, LGR5, LHB, LHFPL2, LHFPL5,
LHPP, LHX2, LIAS, LIAT1, LIG1, LIG3, LIG4, LIM2, LIMA1, LIMCH1, LIME1, LIMK2, LIMS1, LIN37, LIN52, LIN54, LIN7B, LIN7C, LINC02693, LIPA, LIPT1, LIPT2, LIX1L, LLGL1, LLGL2,
LMAN1, LMAN2, LMAN2L, LMBR1, LMBRD1, LMBRD2, LMCD1, LMF1, LMF2, LMNA, LMNB1, LMTK2, LNP1, LNPEP, LNPK, LNX1, LNX2, LOC112694756, LOC645967, LONP1, LONP2, LONRF1, LOXL3, LPCAT3, LPCAT4,
LPIN1, LPIN2, LPIN3, LPP, LPXN, LRATD2, LRBA, LRCH1, LRCH3, LRCH4, LRFN4, LRIF1, LRIG1, LRIG2, LRIG3, LRMDA, LRP1, LRP10, LRP11, LRP12, LRP2BP, LRP3, LRP5L, LRP6, LRPAP1,
LRPPRC, LRR1, LRRC1, LRRC14, LRRC20, LRRC23, LRRC24, LRRC27, LRRC28, LRRC31, LRRC36, LRRC37A3, LRRC40, LRRC41, LRRC42, LRRC45, LRRC46, LRRC57, LRRC58, LRRC59, LRRC75B, LRRC8A, LRRC8B, LRRC8D, LRRC8E,
LRRC9, LRRFIP1, LRRN4, LRSAM1, LRTOMT, LRWD1, LSG1, LSM10, LSM11, LSM14A, LSM14B, LSM3, LSM4, LSM5, LSM6, LSM7, LSP1, LSR, LSS, LTA4H, LTAP1, LTB4R2, LTBP1, LTBP2, LTBP3,
LTBR, LTN1, LTO1, LTV1, LUC7L, LUC7L2, LUC7L3, LUZP1, LYAR, LYPD5, LYPD6, LYPLA1, LYPLA2, LYPLAL1, LYRM1, LYRM2, LYRM4, LYRM7, LYSET, LYSMD1, LYSMD3, LYSMD4, LZIC, LZTR1, LZTS3,
M1AP, MAB21L3, MACO1, MACROD1, MACROD2, MAD1L1, MAD2L1, MAD2L1BP, MAD2L2, MADCAM1, MADD, MAF1, MAFA, MAFF, MAFG, MAFK, MAGEF1, MAGI1, MAGI2, MAGI3, MAGIX, MAGOH, MAGOHB, MAIP1, MAK16,
MALSU1, MALT1, MAMDC2, MAMDC4, MAML1, MAML2, MAML3, MAMSTR, MAN1A1, MAN1A2, MAN1B1, MAN2A1, MAN2B1, MAN2C1, MANBAL, MANEA, MANEAL, MANSC1, MAOA, MAP1LC3B, MAP2K1, MAP2K2, MAP2K3, MAP2K4, MAP2K5,
MAP2K7, MAP3K1, MAP3K10, MAP3K11, MAP3K12, MAP3K13, MAP3K2, MAP3K20, MAP3K3, MAP3K4, MAP3K6, MAP3K7, MAP3K8, MAP3K9, MAP4, MAP4K1, MAP4K3, MAP4K4, MAP7D1, MAPDA, MAPK1, MAPK10, MAPK12, MAPK13, MAPK14,
MAPK1IP1L, MAPK3, MAPK6, MAPK7, MAPK8, MAPK8IP1, MAPK8IP3, MAPK9, MAPKAP1, MAPKAPK5, MAPRE1, MAPRE2, MARCHF5, MARCHF6, MARCHF7, MARCHF8, MARK1, MARK2, MARK3, MARK4, MARS2, MARVELD2, MARVELD3, MASP2, MAST3,
MAST4, MAT1A, MAT2A, MAT2B, MATCAP1, MATCAP2, MATN3, MATR3, MAVS, MAX, MAZ, MB21D2, MBD1, MBD2, MBD3, MBD3L1, MBD4, MBD5, MBD6, MBIP, MBNL1, MBOAT7, MBP, MBTD1, MBTPS1,
MBTPS2, MC1R, MCAM, MCAT, MCEE, MCF2L, MCF2L2, MCIDAS, MCL1, MCM10, MCM2, MCM3, MCM3AP, MCM4, MCM5, MCM7, MCM8, MCM9, MCMBP, MCOLN1, MCPH1, MCRIP1, MCRIP2, MCRS1, MCTP2,
MCUB, MCUR1, MDH1, MDH1B, MDH2, MDK, MDM2, MDM4, MDN1, MDP1, ME2, MEA1, MEAF6, MEAK7, MECR, MED1, MED11, MED13, MED13L, MED15, MED16, MED17, MED18, MED19, MED20,
MED22, MED23, MED24, MED25, MED26, MED28, MED29, MED30, MED31, MED4, MED6, MED8, MED9, MEF2B, MEF2D, MEGF6, MEGF8, MEGF9, MEIG1, MEIOSIN, MEIS2, MELK, MELTF, MEMO1, MEPCE,
MERTK, MET, METAP1, METAP1D, METAP2, METRN, METTL1, METTL13, METTL14, METTL15, METTL16, METTL17, METTL18, METTL21A, METTL22, METTL23, METTL25, METTL25B, METTL26, METTL27, METTL3, METTL4, METTL5, METTL6, METTL8,
METTL9, MEX3A, MEX3B, MEX3C, MEX3D, MFAP1, MFAP3L, MFF, MFN2, MFSD11, MFSD6, MFSD8, MGA, MGAT1, MGAT2, MGAT4A, MGAT4B, MGAT5, MGME1, MGRN1, MGST3, MIA3, MIB1, MIB2, MICAL1,
MICAL3, MICALL1, MICALL2, MICB, MICOS10-NBL1, MICOS13, MICU2, MICU3, MID1IP1, MIDEAS, MIDN, MIEF2, MIEN1, MIER1, MIER2, MIF4GD, MIGA1, MIGA2, MIIP, MIMS1, MIMS2, MINDY1, MINDY2, MINK1, MINPP1,
MIOX, MIPOL1, MIR1915HG, MIS12, MIS18A, MIS18BP1, MISFA, MISO1, MISP3, MITD1, MITF, MIX23, MIXL1, MKKS, MKLN1, MKNK2, MKRN2, MLEC, MLF2, MLH1, MLH3, MLLT1, MLLT6, MLX, MLXIP,
MLXIPL, MLYCD, MMAB, MMACHC, MMADHC, MMD, MME, MMP15, MMS19, MMS22L, MNAT1, MNMIP1, MNT, MNX1, MOB1A, MOB1B, MOB3A, MOB4, MOBP, MOCOS, MOCS2, MOCS3, MOGAT1, MOGAT2, MOGAT3,
MOGS, MOK, MON1A, MON1B, MON2, MORC2, MORC3, MORF4L1, MORN1, MORN2, MORN4, MORN5, MOSMO, MOSPD3, MPC1, MPC2, MPDU1, MPDZ, MPG, MPHOSPH10, MPHOSPH6, MPHOSPH8, MPHOSPH9, MPLKIP, MPND,
MPP3, MPRIP, MPST, MPV17, MPV17L2, MPZL1, MPZL2, MPZL3, MRAS, MRE11, MRGBP, MRM2, MRM3, MRNIP, MROH1, MROH8, MROH9, MRPL1, MRPL10, MRPL11, MRPL12, MRPL13, MRPL14, MRPL15, MRPL16,
MRPL17, MRPL18, MRPL2, MRPL20, MRPL21, MRPL22, MRPL27, MRPL28, MRPL3, MRPL30, MRPL32, MRPL33, MRPL36, MRPL38, MRPL39, MRPL4, MRPL40, MRPL42, MRPL43, MRPL44, MRPL45, MRPL46, MRPL49, MRPL50, MRPL51,
MRPL52, MRPL54, MRPL55, MRPL57, MRPL58, MRPL9, MRPS12, MRPS15, MRPS16, MRPS18B, MRPS18C, MRPS2, MRPS23, MRPS25, MRPS26, MRPS27, MRPS30, MRPS31, MRPS34, MRPS35, MRPS5, MRPS7, MRPS9, MRRF, MRS2,
MRTFA, MRTFB, MRTO4, MSANTD2, MSANTD3, MSH2, MSH3, MSI2, MSL1, MSL2, MSMO1, MSMP, MSRB1, MSRB2, MST1, MT-CO2, MT-ND1, MT-ND3, MT-ND4, MT-ND4L, MT-ND5, MT-ND6, MT2A, MTA2, MTA3,
MTAP, MTARC1, MTBP, MTCH1, MTCH2, MTCL2, MTDH, MTERF3, MTERF4, MTF1, MTF2, MTFMT, MTFP1, MTFR1, MTFR2, MTG1, MTG2, MTHFD1, MTHFD1L, MTHFD2, MTHFD2L, MTHFS, MTHFSD, MTIF2, MTIF3,
MTMR10, MTMR12, MTMR14, MTMR2, MTMR3, MTMR4, MTMR9, MTNAP1, MTO1, MTOR, MTPAP, MTR, MTRES1, MTREX, MTRF1, MTRF1L, MTRFR, MTRR, MTSS1, MTTP, MTURN, MTUS1, MTX1, MTX3, MUC6,
MUL1, MUS81, MUTYH, MVB12A, MVD, MVK, MVP, MXD1, MXD4, MYADM, MYBBP1A, MYBPC1, MYBPHL, MYC, MYCBP2, MYCL, MYD88, MYDGF, MYH10, MYH9, MYL11, MYL12A, MYL12B, MYL5, MYL6,
MYL6B, MYL9, MYLIP, MYNN, MYO10, MYO15B, MYO18A, MYO19, MYO1B, MYO1D, MYO1F, MYO5A, MYO5B, MYO6, MYO7A, MYO9A, MYO9B, MYORG, MYPOP, MYSM1, MZF1, MZT1, MZT2A, MZT2B, N4BP2,
N4BP2L1, N4BP2L2, N4BP3, NAA15, NAA16, NAA25, NAA30, NAA35, NAA38, NAA40, NAA50, NAA80, NAAA, NAALADL2, NAB1, NAB2, NABP1, NABP2, NACC1, NACC2, NADK, NADK2, NADSYN1, NAGA, NAGK,
NAGLU, NAGPA, NAGS, NAIF1, NAMPT, NANOS1, NANP, NANS, NAP1L1, NAPA, NAPB, NAPG, NARF, NARS2, NASP, NAT1, NAT10, NAT14, NAT9, NATD1, NAV2, NAV3, NAXE, NBEA, NBEAL1,
NBEAL2, NBN, NBPF1, NBPF3, NBR1, NCAM2, NCAPD2, NCAPG, NCAPG2, NCAPH, NCAPH2, NCBP1, NCBP2, NCBP2AS2, NCBP3, NCDN, NCEH1, NCK1, NCKAP5L, NCKIPSD, NCLN, NCMAP, NCOA1, NCOA2, NCOA3,
NCOA4, NCOA5, NCOA6, NCOA7, NCOR1, NCR3LG1, NCSTN, NDC80, NDE1, NDFIP1, NDFIP2, NDOR1, NDP, NDRG1, NDRG2, NDRG3, NDST1, NDST2, NDST4, NDUFA10, NDUFA11, NDUFA12, NDUFA3, NDUFA6, NDUFA7,
NDUFA8, NDUFAB1, NDUFAF1, NDUFAF3, NDUFAF4, NDUFAF5, NDUFAF6, NDUFAF7, NDUFAF8, NDUFB1, NDUFB10, NDUFB3, NDUFB6, NDUFB7, NDUFB8, NDUFB9, NDUFC1, NDUFC2, NDUFC2-KCTD14, NDUFS1, NDUFS3, NDUFS4, NDUFS6, NDUFS7, NDUFS8,
NDUFV2, NDUFV3, NECAB3, NECAP2, NECTIN1, NECTIN2, NECTIN3, NEDD1, NEDD4, NEDD4L, NEDD8, NEDD8-MDP1, NEIL2, NEK1, NEK2, NEK4, NEK5, NEK8, NELFA, NELFB, NELFCD, NELFE, NEMF, NEMP1, NEMP2,
NEO1, NET1, NEU1, NEURL2, NEURL4, NF1, NF2, NFASC, NFAT5, NFATC2IP, NFATC3, NFE2L1, NFE2L2, NFIA, NFIB, NFIC, NFIL3, NFIX, NFKB1, NFKB2, NFKBIA, NFKBIB, NFKBID, NFKBIZ, NFRKB,
NFS1, NFU1, NFX1, NFXL1, NFYA, NFYC, NGDN, NGEF, NGLY1, NGRN, NHEJ1, NHERF1, NHERF2, NHLRC1, NHLRC2, NHLRC3, NHSL1, NHSL3, NIBAN2, NICN1, NID1, NIF3L1, NIFK, NINJ2, NINL,
NIP7, NIPA1, NIPA2, NIPAL1, NIPAL2, NIPAL3, NIPBL, NIPSNAP1, NIPSNAP3A, NISCH, NIT1, NIT2, NKAIN4, NKAP, NKAPD1, NKD1, NKIRAS1, NKIRAS2, NKRF, NKTR, NKX2-1, NLE1, NLGN2, NLK, NLN,
NMB, NMD3, NME1, NME2, NME3, NME6, NME7, NME9, NMNAT1, NMNAT3, NMRK1, NMRK2, NMT1, NOB1, NOC2L, NOC4L, NOCT, NOD1, NOL10, NOL11, NOL12, NOL7, NOL8, NOLC1, NONO,
NOP14, NOP16, NOP53, NOP56, NOP58, NOP9, NOS1AP, NOSIP, NOSTRIN, NOTUM, NOVA1, NOXA1, NOXO1, NPAS2, NPAT, NPC1, NPC1L1, NPC2, NPDC1, NPEPPS, NPHP1, NPHP3, NPHP4, NPIPB2, NPLOC4,
NPM1, NPNT, NPRL2, NPRL3, NPTN, NPTXR, NPW, NQO1, NQO2, NR0B2, NR1D1, NR1D2, NR1H2, NR2C1, NR2C2, NR2C2AP, NR2F1, NR2F2, NR2F6, NR4A1, NR4A2, NR4A3, NR5A1, NR6A1, NRARP,
NRBF2, NRBP1, NRBP2, NRCAM, NRDC, NRDE2, NREP, NRF1, NRL, NRM, NRN1L, NRP2, NRSN2, NRXN1, NRXN2, NSA2, NSD2, NSD3, NSFL1C, NSL1, NSMAF, NSMCE1, NSMCE2, NSMCE4A, NSMF,
NSRP1, NSUN2, NSUN6, NT5C, NT5C3A, NT5C3B, NT5DC1, NT5DC2, NT5DC3, NTAN1, NTAQ1, NTHL1, NTMT1, NTN4, NTSR2, NUAK2, NUB1, NUBP1, NUBP2, NUBPL, NUCB2, NUCKS1, NUDC, NUDCD1, NUDCD2,
NUDCD3, NUDT1, NUDT15, NUDT16L1, NUDT18, NUDT2, NUDT22, NUDT3, NUDT4, NUDT4B, NUDT5, NUDT7, NUDT8, NUDT9, NUF2, NUFIP1, NUMA1, NUMB, NUMBL, NUP107, NUP133, NUP153, NUP160, NUP188, NUP205,
NUP210, NUP210L, NUP214, NUP37, NUP42, NUP43, NUP50, NUP54, NUP62, NUP85, NUP88, NUP98, NUS1, NUSAP1, NUTF2, NVL, NWD1, NXN, NXPE3, NXPH4, NXT1, NXT2, NYAP1, OAF, OARD1,
OASL, OAT, OAZ1, OAZ2, OBI1, OBSCN, OBSL1, OCC1, OCEL1, OCLN, ODAD1, ODAD3, ODAD4, ODC1, ODF2L, ODR4, OGA, OGDH, OGDHL, OGFOD1, OGFOD2, OGFOD3, OGFR, OIP5, OLA1,
OMA1, OMD, OMG, OPA1, OPRL1, OR2I1, OR51A2, OR5AN1, ORAI1, ORAI3, ORC2, ORC5, ORC6, ORM2, ORMDL1, ORMDL2, ORMDL3, OSBP, OSBPL10, OSBPL11, OSBPL3, OSBPL8, OSCAR, OSCP1, OSER1,
OSGEP, OSGIN1, OSMR, OSR1, OST4, OSTC, OSTF1, OTOP2, OTOR, OTUD1, OTUD3, OTUD4, OTUD5, OTUD6B, OTUD7B, OTULIN, OTX1, OVCA2, OXA1L, OXLD1, OXNAD1, OXSR1, OXT, P3H1, P3H4,
P4HA1, P4HB, PA2G4, PAAF1, PAAT, PABIR1, PABPC1, PABPC1L, PABPC4, PABPN1, PACC1, PACRG, PACRGL, PACS1, PACS2, PACSIN2, PACSIN3, PAF1, PAFAH1B1, PAFAH1B2, PAFAH2, PAGR1, PAICS, PAIP1, PAIP2,
PAK1, PAK1IP1, PAK2, PAK4, PAK6, PALB2, PALLD, PALM, PALM2AKAP2, PALS1, PALS2, PAM, PAM16, PAN2, PAN3, PANK1, PANK2, PANK3, PANO1, PANX1, PAOX, PAPSS1, PAQR3, PAQR9, PARD6A,
PARD6B, PARK7, PARL, PARN, PARP1, PARP12, PARP16, PARP2, PARP3, PARP4, PARP9, PARPBP, PARS2, PASK, PATJ, PATL1, PATL2, PATZ1, PAWR, PAXIP1, PAXX, PBLD, PBRM1, PBX1, PBX3,
PBXIP1, PC, PCBD2, PCBP1, PCBP2, PCBP4, PCCA, PCCB, PCED1A, PCF11, PCGF3, PCGF5, PCGF6, PCID2, PCIF1, PCK2, PCLAF, PCLO, PCM1, PCMT1, PCMTD1, PCMTD2, PCNA, PCNP, PCNT,
PCNX2, PCNX3, PCNX4, PCSK4, PCSK6, PCSK7, PCTP, PCYOX1, PCYT1A, PCYT2, PDAP1, PDCD10, PDCD11, PDCD2L, PDCD4, PDCD5, PDCD6, PDCD6IP, PDCL3, PDE12, PDE3B, PDE4A, PDE5A, PDE6D, PDE7A,
PDE8A, PDF, PDGFC, PDGFRB, PDHB, PDHX, PDIA3, PDIA4, PDIA5, PDIA6, PDIK1L, PDK4, PDLIM1, PDLIM5, PDLIM7, PDP1, PDPR, PDRG1, PDS5A, PDS5B, PDSS1, PDXDC1, PDXP, PDZD11, PDZD7,
PDZD8, PDZK1IP1, PEAK1, PEBP1, PEBP4, PECR, PEDS1, PEDS1-UBE2V1, PEF1, PEG10, PEG3, PELI1, PELI3, PELP1, PEMT, PEPD, PER1, PER2, PER3, PERCC1, PERP, PET117, PEX1, PEX10, PEX11A,
PEX12, PEX13, PEX14, PEX16, PEX2, PEX3, PEX39, PEX5, PEX6, PFDN1, PFDN2, PFDN4, PFDN6, PFKM, PFN1, PFN2, PFN4, PGAM1, PGAM5, PGAP1, PGAP2, PGAP3, PGBD1, PGBD2, PGBD4,
PGC, PGCKA1, PGD, PGF, PGGHG, PGK1, PGLS, PGM1, PGM2, PGM2L1, PGM3, PGP, PGPEP1, PGRMC2, PGS1, PHACTR1, PHACTR2, PHACTR4, PHAF1, PHB2, PHC1, PHC2, PHC3, PHETA1, PHF1,
PHF11, PHF12, PHF13, PHF14, PHF20, PHF20L1, PHF21A, PHF23, PHF3, PHF5A, PHF7, PHF8, PHGDH, PHIP, PHKA2, PHKB, PHKG2, PHLDA3, PHLDB1, PHLDB2, PHLPP1, PHLPP2, PHOSPHO2, PHPT1, PHRF1,
PHTF2, PHYH, PHYHIPL, PHYKPL, PI3, PI4K2A, PI4K2B, PI4KA, PIAS1, PIAS3, PIAS4, PIBF1, PICALM, PIDD1, PIERCE2, PIEZO1, PIGB, PIGBOS1, PIGC, PIGF, PIGH, PIGK, PIGL, PIGN, PIGO,
PIGP, PIGQ, PIGS, PIGT, PIGV, PIGW, PIGX, PIGY, PIGZ, PIH1D1, PIH1D2, PIK3C2A, PIK3C2B, PIK3CB, PIK3R1, PIK3R2, PIK3R3, PIK3R4, PIKFYVE, PIM1, PIM2, PIM3, PIMREG, PIN1, PINK1,
PINLYP, PINX1, PIP4K2C, PIP4P1, PIP5K1A, PIP5K1B, PIP5KL1, PIPOX, PISD, PITHD1, PITPNA, PITPNB, PITPNC1, PITPNM1, PITPNM2, PITX1, PIWIL2, PJA2, PJVK, PKD2, PKDCC, PKIA, PKIB, PKIG, PKM,
PKMYT1, PKN1, PKN2, PKN3, PKNOX1, PKP1, PKP2, PKP4, PLA2G12A, PLA2G15, PLA2G4B, PLA2G4C, PLAA, PLAAT1, PLAG1, PLAGL1, PLAGL2, PLAT, PLBD2, PLCB1, PLCB3, PLCD3, PLCG1, PLCXD1, PLD1,
PLD3, PLD6, PLEC, PLEKHA1, PLEKHA3, PLEKHA4, PLEKHA5, PLEKHA6, PLEKHA8, PLEKHB2, PLEKHF2, PLEKHG1, PLEKHG2, PLEKHG3, PLEKHG4, PLEKHG6, PLEKHH2, PLEKHH3, PLEKHM1, PLEKHM2, PLEKHM3, PLEKHN1, PLEKHO1, PLEKHO2, PLIN3,
PLIN5, PLK3, PLK4, PLK5, PLLP, PLOD2, PLOD3, PLPBP, PLPP1, PLPP3, PLPP4, PLPP5, PLPP6, PLS1, PLS3, PLSCR4, PLTP, PLXDC1, PLXNA2, PLXNB1, PLXNB2, PM20D2, PMEL, PMF1, PMM1,
PMM2, PMS1, PMS2, PMVK, PNISR, PNKD, PNKP, PNLIPRP3, PNMA1, PNMT, PNN, PNO1, PNPLA2, PNPLA3, PNPLA7, PNPLA8, PNPO, PNRC1, PNRC2, POC1A, POC1B, POC1B-GALNT4, POC5, POFUT1, POFUT2,
POFUT3, POFUT4, POGK, POGLUT1, POGLUT2, POGZ, POLA1, POLA2, POLB, POLD1, POLD3, POLDIP2, POLDIP3, POLE, POLE2, POLE3, POLE4, POLG, POLG2, POLH, POLI, POLK, POLM, POLN, POLR1A,
POLR1B, POLR1C, POLR1D, POLR1E, POLR1F, POLR1G, POLR2A, POLR2B, POLR2C, POLR2D, POLR2E, POLR2G, POLR2H, POLR2I, POLR2L, POLR2M, POLR3A, POLR3B, POLR3C, POLR3D, POLR3E, POLR3F, POLR3GL, POLR3K, POLRMT,
POM121, POM121C, POMGNT2, POMK, POMP, POMT1, POMT2, PON2, PON3, POP1, POP5, POP7, POR, POT1, POU1F1, POU2AF1, POU2F1, POU3F1, POU6F1, PPA2, PPAN, PPARA, PPARD, PPAT, PPCDC,
PPCS, PPDPF, PPEF1, PPFIA1, PPFIA3, PPFIBP1, PPFIBP2, PPHLN1, PPIA, PPIB, PPIC, PPID, PPIF, PPIL1, PPIL2, PPIL3, PPIL4, PPIP5K2, PPM1A, PPM1B, PPM1D, PPM1F, PPM1G, PPM1K, PPM1L,
PPME1, PPOX, PPP1CA, PPP1CB, PPP1CC, PPP1R10, PPP1R11, PPP1R12A, PPP1R12B, PPP1R12C, PPP1R13B, PPP1R13L, PPP1R14B, PPP1R15A, PPP1R15B, PPP1R16A, PPP1R2, PPP1R35, PPP1R37, PPP1R3C, PPP1R3D, PPP1R3E, PPP1R3G, PPP1R7, PPP1R8,
PPP1R9B, PPP2CA, PPP2CB, PPP2R1A, PPP2R1B, PPP2R2A, PPP2R2D, PPP2R3B, PPP2R3C, PPP2R5A, PPP2R5B, PPP2R5C, PPP2R5D, PPP2R5E, PPP3CA, PPP3CC, PPP3R1, PPP4C, PPP4R1, PPP4R3A, PPP4R3B, PPP5C, PPP5D1P, PPP6C, PPP6R1,
PPP6R2, PPP6R3, PPRC1, PPTC7, PRADC1, PRAG1, PRAME, PRCD, PRDM1, PRDM10, PRDM4, PRDX1, PRDX2, PRDX3, PRDX5, PRDX6, PREB, PRELID1, PRELID3A, PREP, PREPL, PREX2, PRICKLE4, PRIMPOL, PRKAA1,
PRKAA2, PRKAB1, PRKAB2, PRKACA, PRKACB, PRKAG1, PRKAR1A, PRKAR2A, PRKAR2B, PRKCA, PRKCD, PRKCE, PRKCH, PRKCI, PRKCSH, PRKCZ, PRKD2, PRKD3, PRKDC, PRKN, PRKRA, PRKRIP1, PRMT1, PRMT2, PRMT3,
PRMT5, PRMT7, PRNP, PROC, PROCA1, PROCR, PROKR1, PRORP, PROS1, PROSER1, PROSER2, PROSER3, PRP4K, PRPF19, PRPF3, PRPF31, PRPF38A, PRPF38B, PRPF39, PRPF4, PRPF40A, PRPF40B, PRPF6, PRPSAP1, PRR11,
PRR12, PRR13, PRR14, PRR14L, PRR4, PRR5, PRR5-ARHGAP8, PRRC1, PRRC2A, PRRC2B, PRRC2C, PRRG2, PRRT1B, PRRT2, PRSS22, PRSS27, PRSS36, PRTG, PRUNE1, PRXL2A, PRXL2C, PSAP, PSAT1, PSD, PSD4,
PSEN1, PSENEN, PSIP1, PSKH1, PSMA1, PSMA3, PSMA4, PSMA5, PSMA6, PSMA7, PSMB1, PSMB2, PSMB5, PSMB6, PSMB7, PSMC1, PSMC3, PSMC3IP, PSMC4, PSMC5, PSMD1, PSMD10, PSMD11, PSMD12, PSMD13,
PSMD14, PSMD2, PSMD3, PSMD4, PSMD7, PSMD8, PSMD9, PSME1, PSME2, PSME3, PSME3IP1, PSME4, PSMF1, PSMG2, PSMG4, PSORS1C1, PSPC1, PSPH, PSRC1, PSTK, PTAR1, PTBP1, PTBP3, PTCD1, PTCD2,
PTCD3, PTCH1, PTCH2, PTDSS1, PTDSS2, PTEN, PTGES2, PTGES3, PTGES3L, PTGR2, PTGR3, PTGS2, PTH2R, PTK2, PTK2B, PTK6, PTK7, PTMA, PTMS, PTOV1, PTP4A2, PTPA, PTPDC1, PTPN1, PTPN11,
PTPN13, PTPN18, PTPN2, PTPN21, PTPN23, PTPN3, PTPN4, PTPN6, PTPN9, PTPRA, PTPRB, PTPRG, PTPRH, PTPRK, PTPRM, PTPRR, PTPRS, PTRH2, PTRHD1, PUF60, PUM1, PUM2, PUM3, PURA, PURB,
PURG, PUS1, PUS10, PUS7, PUSL1, PVALEF, PVR, PWP1, PWWP2B, PXDC1, PXDNL, PXMP2, PXN, PXT1, PXYLP1, PYCR1, PYCR2, PYCR3, PYGB, PYGL, PYGM, PYGO1, PYURF, PYY, QARS1,
QDPR, QKI, QNG1, QPCTL, QPRT, QRICH1, QRSL1, QSER1, QTMAN, QTRT1, R3HCC1L, R3HDM1, R3HDM2, RAB10, RAB11A, RAB11B, RAB11FIP1, RAB11FIP2, RAB11FIP3, RAB11FIP5, RAB12, RAB13, RAB14, RAB18, RAB1A,
RAB1B, RAB20, RAB21, RAB23, RAB24, RAB26, RAB27A, RAB28, RAB2A, RAB2B, RAB30, RAB32, RAB33B, RAB34, RAB35, RAB3A, RAB3D, RAB3GAP2, RAB3IP, RAB40B, RAB40C, RAB4A, RAB4B, RAB5A, RAB5B,
RAB5C, RAB5IF, RAB6A, RAB7A, RAB8A, RAB9A, RABEP1, RABEP2, RABEPK, RABGAP1, RABGAP1L, RABGEF1, RABGGTA, RABGGTB, RABIF, RABL2B, RABL3, RABL6, RACK1, RAD17, RAD18, RAD21, RAD23A, RAD23B, RAD50,
RAD51, RAD51AP1, RAD51AP2, RAD52, RAD54B, RAD54L, RAD54L2, RAD9A, RAD9B, RAF1, RAG1, RAG2, RAI1, RAI14, RALA, RALB, RALBP1, RALGAPA1, RALGAPA2, RALGAPB, RALGDS, RALGPS2, RALY, RALYL, RAMAC,
RAN, RANBP10, RANBP2, RANBP3, RANBP9, RANGAP1, RAP1B, RAP1GAP, RAP1GDS1, RAP2A, RAP2B, RAPGEF2, RAPGEF5, RAPGEF6, RAPH1, RARA, RARS1, RASA1, RASA2, RASAL2, RASD1, RASEF, RASGEF1B, RASSF10, RASSF4,
RAVER1, RAVER2, RB1, RBAK, RBAK-RBAKDN, RBBP4, RBBP5, RBBP7, RBBP8, RBBP8NL, RBBP9, RBCK1, RBFA, RBFOX2, RBIS, RBKS, RBL1, RBL2, RBM12, RBM12B, RBM14, RBM15, RBM15B, RBM17, RBM18
